indapamide
Homo sapiens, DSigDB

Evidence: PubChem bioassay activity

Targets (1):
- SIX1 (SIX homeobox 1)
